# positive regulation of autophagy

Organism: Caenorhabditis elegans
Source: Gene Ontology annotations
Aspect: biological process
Evidence codes: IBA biological aspect of ancestor; IDA direct assay; IMP mutant phenotype

Any process that activates, maintains or increases the rate of autophagy. Autophagy is the process in which cells digest parts of their own cytoplasm.

Genes annotated directly (9):
- aak-1 (5'-AMP-activated protein kinase catalytic subunit alpha-1): involved in, IBA
- aak-2 (5'-AMP-activated protein kinase catalytic subunit alpha-2): involved in, IBA
- atg-18 (Autophagy-related protein 18): involved in, IMP PMID:25124690
- atg-2 (Autophagy-related protein 2): involved in, IMP PMID:25124690
- epg-8 (MRG domain-containing protein): involved in, IMP PMID:25124690
- laat-1 (Lysosomal amino acid transporter 1): involved in, IMP PMID:25124690
- lipl-4 (Lipase lipl-4): involved in, IDA PMID:23392608
- mtm-3 (Phosphatidylinositol-3,5-bisphosphate 3-phosphatase MTMR3): involved in, IMP PMID:25124690
- nprl-3 (GATOR complex protein NPRL3): involved in, IBA

Further genes annotated to more specific terms (10):
- epg-7 (Autophagy-related protein 11 C-terminal domain-containing protein)
- rbg-1 (Rab3 GTPase-activating protein catalytic subunit)
- hlh-30 (Helix-loop-helix protein 30)
- lgg-1 (Protein lgg-1)
- rsks-1 (Ribosomal protein S6 kinase beta)
- hsf-1 (Heat shock transcription factor hsf-1)
- lgg-2 (Protein lgg;Protein lgg-2)
- atg-7 (Ubiquitin-like modifier-activating enzyme ATG7)
- sesn-1 (Sestrin homolog)
- pha-4 (Defective pharyngeal development protein 4)

Identifier: GO:0010508
Parent terms: is a positive regulation of catabolic process; is a regulation of autophagy
Regulates: positively regulates autophagy
Child terms with annotated genes: positive regulation of macroautophagy (12)
